Organism: Homo sapiens
Source: Enrichr library Virus-Host PPI P-HIPSTer 2020
Set type: human proteins that interact, or are predicted to interact, with a virus or viral protein
Resource: http://phipster.org/

Genes (144):
ABI1, ABL1, AMPH, ANXA11, APC, APOA4, APP, ARHGAP17, ARHGAP42, ARHGEF38, ARHGEF4, ARX, ATM, BAG1, BAG3, BAG4, BAG5, BAIAP2, BIN1, CD8A, CDK2, CEP162, CIBAR2, CLTC, CTNNB1,
CUL1, CUL3, CUL4B, DAPP1, DST, EGFR, ELAVL1, EP300, EPHA10, EPHB2, ESR1, FER, FGG, FRK, FYN, GABRB1, GRAPL, GRB2, HGS, HOXA1, HOXA3, HOXB8, HSCB, HSPA4, HSPA5,
HSPA8, JAK3, KAT2A, KRT9, LILRB1, LILRB2, MACF1, MAX, MCF2L, MEIS3, MEIS3P1, MEIS3P2, MPZL3, MSN, NKX2-6, NR3C1, OR10H3, OR4D9, OR51G1, PBX1, PBX3, PGR, PIK3R1, PIK3R2, PIK3R3,
PKN3, POU3F1, PPP1R2B, PPP2CA, PPP2CB, PRC1, PSKH1, PSMD1, PSME3, PSTPIP1, PTK2, RAC1, RAD23B, RHOA, RHOBTB1, RHOBTB2, RPL23A, RPL35, SESN1, SFN, SH2D4B, SH2D6, SH2D7, SHF, SIN3A,
SIX4, SMARCA4, SPTA1, SPTAN1, SPTB, SPTBN1, SPTBN4, SPTBN5, SQSTM1, SRC, SRMS, STAT1, STAT3, STK3, STKLD1, STX1B, SUMO2, TLN1, TNNI1, TNNI2, TOM1L2, TPM1, TPM2, TPM3, TPM4,
TRIM28, TTC28, TUBA1A, TUBA1B, TUBA1C, TUBA4A, TUBB4B, TXK, UBC, UBD, UBQLN1, VARS1, VPS4A, YWHAB, YWHAE, YWHAG, YWHAH, YWHAQ, YWHAZ

Gene list: Lake Victoria marburgvirus - Leiden glycoprotein (gene: GP)
